Cell type: Hspc2, Blood
Species: Homo sapiens
Database: singleCellBase
Papers: Somatic mutations and cell identity linked by Genotyping of Transcriptomes
Tissue: Blood

Markers, PMID 31270458 (1):
- HOPX (HOP homeobox)
